GO term: regulation of microtubule anchoring at centrosome
Species: Mus musculus
Database: Gene Ontology annotations
Description: Any process that modulates the frequency, rate or extent of microtubule anchoring at centrosome.
Identifier: GO:0150101
Parent terms: is a regulation of microtubule cytoskeleton organization
Regulates: regulates microtubule anchoring at centrosome
Aspect: biological process
Evidence codes: IEA electronic annotation; ISO sequence orthology

Genes annotated directly (1):
- Gsk3b (glycogen synthase kinase 3 beta): involved in, IEA; ISO
